# ZNF77 (zinc finger protein 77)

Organism: Homo sapiens
Source: ChEA3 tissue library, pancreas
Content: genes co-expressed with the factor in samples of this tissue

Co-expressed genes (300):
ZNF287, SBDSP1, ZUP1, COPS3, TASP1, CDKN2AIP, KANSL2, TFB2M, ZNF222, TRMT61B, TAF9, ZNF689, PTGES3P2, ZNF410, ACP1, BEND3P1, ZNF597, PSMD7, IQCF1, PARL, ADPRM, CNBP, WTAP, RP11-467H10.1, CGRRF1,
NCK1, PRKRA, PPP2CA, SHLD3, PLD6, MIS12, RAB2A, TSEN15, RNF138, INTS12, RBM45, HSF2, COQ10B, AC074141.1, RP11-26J3.4, RP11-500M8.7, SLC25A38, SBDS, IPPK, RPL12P28, FUCA2, RP11-724O16.1, AC009963.3, AKIRIN1, PSMC1,
RPL10P15, DPM1, RWDD4, SNX2, RPS18P9, DYNC1LI1, RAE1, ZNF79, POLR3F, ZNF622, IFT52, CH17-270A2.2, ELAC1, EXOSC9, RSPH14, PCGF6, C3orf38, YEATS4, NUP54, RP11-740N7.4, GAPDHP60, DBR1, ABHD17B, CCNH, C17orf58,
DDX20, RPL23AP46, TTC1, ZNF833P, PPP3CC, GYG1, ING3, ZNF699, PMS2P1, WDR53, PFDN1, TRMT11, ZNF823, THUMPD2, STARD3NL, VAPA, CIAPIN1, SUGT1P2, GTF2B, SRP72P2, MRM2, PET117, WDSUB1, TAF9B, DNTTIP2,
MTERF3, RAB18, NIF3L1, RP11-271C24.3, SCFD1, AC099535.4, GLYAT, PSMD12, SLC25A17, CISD2, HSPA14, CDC123, SLU7, BCAS2, OXCT2P1, SMCO3, ARL2BP, PCMT1, GCFC2, CNOT8, TRIAP1, PRMT9, POC5, AC006011.4, DPY19L2P4,
SLC25A32, MOB4, UTP15, RP11-223J15.2, COX11, SNAP47, TRMT5, CDK7, AC116050.1, RP11-577H5.1, ABITRAM, KRABD4, SELENOT, SPIN2B, RP4-800M22.1, RP11-61N20.3, NSMCE2, FASTKD2, EAPP, RTCB, DTD1, RP4-756H11.5, BMS1P16, PITHD1, HNRNPA1P11,
E2F6, ERCC8, PRAMEF19, RNF103-CHMP3, TIMM17A, MLF1, RBM11, SLBP, KRT18P24, GPN1, H4C1, TSNAX, AZI2, DRG1, JKAMP, FAM209A, PSMD14, TIMM23, VDAC3P1, UBE2D1, PRIMPOL, RP11-2H8.4, PEX2, ATG4A, SLC35G2,
TSN, MOAP1, SNRNP40, RP11-4M23.4, ASNSD1, AP000925.2, COPS8, TRAPPC13, MAD2L1BP, HARBI1, ASTE1, TAF11, ZNF582, HSPA9, TENT4B, GAPDHP42, RP11-104G3.2, ISCA1, MTRF1L, NRBF2, RTN4IP1, DEGS1, DIRAS1, RAB5A, TTC8,
EFCAB7, RFESD, LRRC70, LRRC9, NKIRAS1, TIMM21, ABRAXAS2, IMPA1, TXNDC9, NDUFV2P1, PSMA2P3, RHEB, PAK1IP1, POLR1F, ANAPC13, RP11-166O4.4, PSMB1, PIERCE1, MED27, ZSCAN21, AIMP1, IKZF5, UPRT, LRTM1, ANGPTL5,
GRAMD2B, GEMIN8P4, IFIT5, MTERF1, GOLGA7, PPP6C, HIGD1A, ATP6V1H, GPATCH3, HNRNPH2, MYOT, RBMXL1, POLE3, OAT, PRELID3B, ZNF57, GS1-124K5.12, HNRNPA1P19, SRSF3, NIP7, DUSP11, SPANXN5, HMGB1P17, NPM1P17, ZNF670,
KLHL20, RP11-111K18.1, HELQ, C2orf69, KRT18P15, ACOT1, NANP, ZNF230, YTHDF2P1, XTBD1, RP11-378J18.6, SEC14L1P1, ZNF223, NEURL2, RPL35AP33, SPANXD, RP11-167N24.3, TRUB1, HMGN1P10, RP11-344N17.9, RP11-156P1.2, RPL14P3, PSMC2, LIAS, OR2U1P,
FAM185A, CTD-2165H16.3, CRYGC, DNAJA2, SLC25A14, FBXO4, ACTBP8, NUP88, NUTF2P4, SGCZ, GNPDA2, RP11-758G22.2, FDPSP3, RP11-449I17.9, AC009518.2, PSMD11, RPL7AP65, CTC-281M20.3, CTBP2P2, SLC71A1, RP4-562J12.1, TMEM38B, POTEB2, SMARCE1, BEST2
